GOBP_RESPONSE_TO_VITAMIN_A
Mus musculus, MSigDB 2026.2.Mm, GO biological process

response to vitamin A

Exact source: GO:0033189

Members (14):
- Cyp26b1 (cytochrome P450, family 26, subfamily b, polypeptide 1)
- Rara (retinoic acid receptor, alpha)
- Map1b (microtubule-associated protein 1B)
- Gata4 (GATA binding protein 4)
- Cyp1a1 (cytochrome P450, family 1, subfamily a, polypeptide 1)
- Rbp1 (retinol binding protein 1, cellular)
- Serpina7 (serine (or cysteine) peptidase inhibitor, clade A (alpha-1 antiproteinase, antitrypsin), member 7)
- Dnmt3a (DNA methyltransferase 3A)
- Cat (catalase)
- Lipa (lipase A, lysosomal acid type)
- Epo (erythropoietin)
- Aldh1a2 (aldehyde dehydrogenase family 1, subfamily A2)
- Lrat (lecithin-retinol acyltransferase (phosphatidylcholine-retinol-O-acyltransferase))
- Ppard (peroxisome proliferator activator receptor delta)
